# NEUROCARDIOFACIODIGITAL SYNDROME

Organism: Rattus norvegicus
Source: Rat Genome Database disease ontology annotations
Evidence codes: ISO sequence orthology

This disease is characterized by severe developmental delay, variable brain anomalies, congenital heart defects, dysmorphic facial features, and a distinctive type of synpolydactyly with a supernumerary hypoplastic digit between the fourth and fifth digits of the hands and/or feet. Other features include eye abnormalities, hearing impairment, and electroencephalogram anomalies.

Genes annotated directly (1):
- Mapkapk5 (MAPK activated protein kinase 5): ISO from OMIM; ISO from ClinVar PMID:25741868

Identifier: DOID:9004830
Synonyms: NCFD
Parent terms: is a Multiple Abnormalities
